Organism: Homo sapiens
Source: DSigDB
Evidence: text mining of abstracts

Genes named with it (3):
- KSR1 (kinase suppressor of ras 1): PMID 22559990, 20712513, 22295644, 20873320, 21402836, 21627659
- SLC15A1 (solute carrier family 15 member 1): PMID 22263689, 20628632, 21999946, 21553652, 23224978, 20884889
- SLC47A1 (solute carrier family 47 member 1): PMID 20484555, 20484555, 22072731, 22072731, 22970772, 22970772

Compound: cephalexin
